Therapeutic Target Database, successful target

Drugs by highest clinical status
Approved: Zanamivir (inhibitor); Oseltamivir (inhibitor); Peramivir (inhibitor)
Phase 3: CS-8958 (inhibitor); UX-001 (inhibitor)
Phase 2: DAS-181 (inhibitor)
Terminated: GS-3435 (modulator); BCX-140 (inhibitor)
Investigative: FANA (inhibitor); Cristacarpin (inhibitor); Erythribyssin D (inhibitor); 8-DEOXYGARTANIN (inhibitor); Erythribyssin O (inhibitor); MANGOSTANIN (inhibitor); CUDRATRICUSXANTHONE (inhibitor); Eryvarin D (inhibitor); Erythribyssin M (inhibitor); (S)-1,7-Diphenyl-6(E)-hepten-3-ol (inhibitor); Cyclopentane amide derivatives 1 (inhibitor); CALOPOCARPIN (inhibitor); ISONEORAUTENOL (inhibitor); Cudraxanthone M (inhibitor); 2-Deoxy-2,3-Dehydro-N-Acetyl-Neuraminic Acid (inhibitor); GS4071 (inhibitor); A-315675 (inhibitor); PHASEOLIN (inhibitor); 4-(ACETYLAMINO)-5-AMINO-3-HYDROXYBENZOIC ACID (inhibitor); Cyclopentane amide derivatives 2 (inhibitor); HERBACETIN (inhibitor); Cudraxanthone L (inhibitor); PHASEOLLIDIN (inhibitor); Cyclopentane amide derivatives 3 (inhibitor); 4-Amino-2-Deoxy-2,3-Dehydro-N-Neuraminic Acid (inhibitor); 2,4-Deoxy-4-Guanidino-5-N-Acetyl-Neuraminic Acid (inhibitor); (E,E)-5-Hydroxy-1,7-diphenyl-4,6-heptadien-3-one (inhibitor); Erythribyssin L (inhibitor); 4-(Acetylamino)-3-Amino Benzoic Acid (inhibitor); MANGOSTANOL (inhibitor); DEMETHYLMEDICARPIN (inhibitor); RHODIOLININ (inhibitor); BCX-1898 (inhibitor); Cudraxanthone D (inhibitor); (E,E)-1,7-Diphenyl-4,6-heptadien-3-one (inhibitor); MANGOSTENONE F (inhibitor); SMEATHXANTHONE A (inhibitor); Lactose (inhibitor); MANGOSTENONE G (inhibitor); GARTANIN (inhibitor); A-192558 (inhibitor); ERYSTAGALLIN A (inhibitor); BCX-1827 (inhibitor); 4-(ACETYLAMINO)-3-HYDROXY-5-NITROBENZOIC ACID (inhibitor); BCX-1923 (inhibitor); MACLURAXANTHONE (inhibitor); Erysubin D (inhibitor); KATSUMADAIN A (inhibitor); Cudratricusxanthone F (inhibitor); Cyclopentane amide derivatives 4 (inhibitor); NEORAUTENOL (inhibitor); MANGIFERIN (inhibitor); Gamma-mangostin (inhibitor); GARCINONE D (inhibitor); Erysubin E (inhibitor); GOSSYPETIN (inhibitor); MANGOSTIN (inhibitor); O-Sialic Acid (inhibitor); Beta-D-Mannose (inhibitor); APIGENIN (inhibitor)
Investigative: KAEMPFEROL (inhibitor); Fucose (inhibitor); Alpha-D-Mannose (inhibitor)

Function: Unlike other strains, A/WSN/33 neuraminidase binds and activates plasminogen into plasmin in the vicinity of HA so that activated plasmin cleaves HA rendering the virus infectious.
EC number: EC 3.2.1.18
Class: Glycosylase
Synonyms: STNA; NEU1; NANase; N-acylneuraminate glycohydrolase; Influ Sialidase
Gene: Influ NA
Target: Influenza Neuraminidase (Influ NA)
